Organism: Homo sapiens
Source: Harmonizome dataset SynGO Synaptic Gene Annotations
Set type: biological term
Association: gene-biological terms associations from curated gene annotations
Measurement: association by literature curation

Genes (55):
ARF4, MARK2, WNT7A, DISC1, ROR2, CHMP2B, GRID1, HNRNPK, NRCAM, PLPPR4, TIAM1, CDC42, SEMA3F, IL1RAPL1, SHANK2, NELL2, AKT1, MINK1, RHEBP1, TANC1, PSEN2, GHSR, CDKL5, SHANK3, WNT5A,
LRFN2, PAFAH1B1, HSPA8, CHMP4A, ADAM10, ABHD17B, GHRL, PAK3, PTPRF, BAIAP2, TAOK2, ARHGAP22, HNRNPM, NF1, RPS6KA5, WASL, TSC2, PSEN1, RBMX, ABHD17A, DVL1, DACT1, RAPGEF4, ABHD17C, VHL,
ITSN1, EPHA7, ASAP1, NCAN, DGKB

Gene list: regulation of postsynapse organization
